Receptor-interacting protein 1 (RIPK1)
Therapeutic Target Database, clinical trial target

Gene: RIPK1
Synonyms: Receptor-interacting serine/threonine-protein kinase 1; RIP1; RIP-1; RIP; Cell death protein RIP
Class: Kinase
EC number: EC 2.7.11.1
Function: Upon activation of TNFR1 by the TNF-alpha family cytokines, TRADD and TRAF2 are recruited to the receptor. Phosphorylates DAB2IP at 'Ser-728' in a TNF-alpha-dependent manner, and thereby activates the MAP3K5-JNK apoptotic cascade. Ubiquitination by TRAF2 via 'Lys-63'-link chains acts as a critical enhancer of communication with downstream signal transducers in the mitogen-activated protein kinase pathway and the NF-kappa-B pathway, which in turn mediate downstream events including the activation of genes encoding inflammatory molecules. Polyubiquitinated protein binds to IKBKG/NEMO, the regulatory subunit of the IKK complex, a critical event for NF-kappa-B activation. Interaction with other cellular RHIM-containing adapters initiates gene activation and cell death. RIPK1 and RIPK3 association, in particular, forms a necrosis-inducing complex. Serine-threonine kinase which transduces inflammatory and cell-death signals (programmed necrosis) following death receptors ligation, activation of pathogen recognition receptors (PRRs), and DNA damage.

Drugs by highest clinical status
Phase 2: GSK2982772 (inhibitor); SAR443820; DNL758; Eclitasertib
Phase 1/2: GSK3145095
Phase 1: R552; DNL747; DNL104
Patented: Tricyclic compound 10 (inhibitor); Tricyclic compound 8 (inhibitor); Tricyclic compound 9 (inhibitor)
Preclinical: GNE684
Investigative: PMID24900635C21 (inhibitor); GSK'963; PK68; RIPA-56
